Organism: Homo sapiens
Source: miEAA, NPInter precursor

microRNAs (1):
- hsa-mir-6807

microRNA set: NONHSAG037241
